Organism: Homo sapiens
Source: DoRothEA, low-confidence levels D and E
Confidence scale: A (highest, curated) to E (lowest, predicted from motifs or co-expression)

Confidence E, positive mode of regulation (399):
ACVR2A, ADNP, AFF4, AGO3, AGO4, AKAP10, AKAP11, AKAP9, ALG10B, ALPK1, ANAPC1, ANGEL2, ANKHD1, ANKIB1, ANKRD12, ANKRD17, ANKRD26, ANKRD36, ANKRD36C, APAF1, APPBP2, ARHGAP12, ARID1B, ARID2, ARID4A,
ARID4B, ARIH1, ARK2N, ASB14, ATAD2B, ATAD5, ATF2, ATG14, ATG2B, ATXN7, AVL9, B3GAT2, BARD1, BAZ2A, BAZ2B, BCLAF1, BCLAF3, BDP1, BLTP1, BOD1L1, BPTF, BRAF, BRD10, BRD8, BRWD1,
BRWD3, BTAF1, CACUL1, CAND1, CAPRIN2, CARF, CASP2, CBFA2T2, CCAR1, CCDC14, CCDC66, CCDC93, CCNL1, CCNT2, CCP110, CD47, CENPC, CEP135, CEP295, CEP44, CEP57, CEPT1, CFAP54, CHD2, CHD6,
CHD9, CHIC1, CLCN6, CNOT2, CNOT6, COG3, CPLANE1, CRBN, CREB1, CTDSPL2, DCP2, DDHD1, DDX17, DDX47, DENND1B, DENND4A, DENND4C, DHX40, DICER1, DMTF1, DMXL1, DNAJB14, DOP1A, DTWD1, DYNC2I1,
DYRK2, EDRF1, EGLN1, ELK4, EMSY, EPC1, EPG5, EPM2AIP1, ERCC6, ERCC6L2, ERVW-1, ESCO1, FAM13A, FAR1, FBXO11, FGD6, FIS1, FMR1, FNIP1, FOXJ3, FRS2, FSIP2, FUBP1, FZD3, G2E3,
GCC2, GIT2, GOLGA8N, GORAB, GPALPP1, GPATCH2L, GSTCD, HACE1, HAGH, HELZ, HMG20A, HNRNPH1, HPS3, HYCC2, IFT81, IKZF5, INO80D, INTS2, INTS6L, INVS, IREB2, ITSN2, JMJD1C, KDM3A, KDM4C,
KDM5A, KDM5B, KDM6A, KIAA1328, KIF27, KLHL28, KMT2A, KMT2C, KMT2E, KPNA5, LATS1, LCOR, LMBRD2, LRCH3, LRIG2, LTN1, MAML1, MAN2A1, MAP3K1, MAP3K13, MAP3K2, MAP3K7, MAP4K5, MARCHF6, MATR3,
MBTD1, MED23, MEF2A, MGA, MINDY2, MIPOL1, MLH3, MLLT10, MMS22L, MON2, MORC3, MTF2, MTX3, MYSM1, N4BP2, N4BP2L2, NAA16, NAPB, NBPF12, NBPF9, NCOA2, NEMF, NF1, NFAT5, NFXL1,
NHLRC3, NIN, NKTR, NPAT, NR2C2, NSD3, NSUN3, NUP58, OGA, OGT, ORC4, PAN3, PARP11, PCNX4, PDK1, PEX1, PHC3, PHF20L1, PHF21A, PHF3, PHIP, PIAS2, PIK3C3, PIKFYVE, PKN2,
PNISR, POLK, PPFIA4, PPIG, PPIP5K2, PPP1R15B, PRP4K, PTAR1, PTBP2, PTPN4, PURB, PUS7L, QSER1, R3HCC1L, RAB3GAP2, RAD50, RALGAPA1, RANBP2, RASA1, RASA2, RBAK, RBM25, RBM26, RBM41, RBPJ,
RBSN, RCOR3, REV1, RFX3, RFX7, RGPD5, RIC1, RICTOR, RLF, RLIM, RNF111, RNF19A, RNMT, RNPC3, RO60, RPAP2, RSBN1, RSRC2, RUFY2, RUFY3, SAMTOR, SCAF11, SCAI, SENP6, SENP7,
SETD5, SF3B1, SHPRH, SKIC3, SLC25A36, SMAD5, SMARCAD1, SMCHD1, SMG1, SOS1, SP3, SPICE1, SPOPL, SREK1, SRRM1, SS18, STX17, STXBP5, SUDS3, SUPT20H, TAB3, TASOR, TBC1D32, TBL1XR1, TCAF2,
TCERG1, TDG, TENT2, TET2, THAP6, THOC2, TIA1, TMEM131, TMEM161B, TMEM212, TMF1, TNKS, TNRC6A, TNRC6B, TP53INP1, TRAF6, TRAPPC11, TRIM33, TRIM52, TTBK2, TTC21B, TUBGCP3, TUT4, TYW5, U2SURP,
UBA6, UBN2, UBR2, UFL1, UHRF2, USP28, USP33, USP34, USP37, USP45, USP47, USP48, USP49, VPS13B, VPS13C, WDFY3, WDPCP, WDR48, XPO4, XRN1, YTHDC1, YTHDC2, ZBED5, ZBTB1, ZBTB37,
ZBTB44, ZC3H11D, ZC3H6, ZC3HAV1L, ZDBF2, ZDHHC17, ZDHHC21, ZFC3H1, ZFP30, ZFYVE16, ZFYVE26, ZKSCAN3, ZKSCAN8, ZMYM2, ZMYM4, ZNF12, ZNF148, ZNF160, ZNF175, ZNF207, ZNF236, ZNF254, ZNF280C, ZNF326, ZNF33A,
ZNF383, ZNF397, ZNF417, ZNF431, ZNF445, ZNF483, ZNF484, ZNF507, ZNF532, ZNF567, ZNF587, ZNF621, ZNF644, ZNF654, ZNF708, ZNF714, ZNF721, ZNF791, ZNF841, ZNF891, ZNF91, ZNG1C, ZRANB2, ZZZ3

Transcription factor: ZNF292 (zinc finger protein 292)
